# sulfinoalanine decarboxylase activity

Organism: Gallus gallus
Source: Gene Ontology annotations
Aspect: molecular function
Evidence codes: IBA biological aspect of ancestor

Catalysis of the reaction: 3-sulfino-L-alanine = hypotaurine + CO2.

Genes annotated directly (1):
- CSAD (cysteine acid decarboxylase): enables, IBA

Identifier: GO:0004782
Synonyms: sulphinoalanine decarboxylase activity
Parent terms: is a carboxy-lyase activity
